intracellular protein transport (GO:0006886)
Danio rerio, FishEnrichr library GO Biological Process 2018

Set type: genes annotated to a Gene Ontology biological process

Genes (51):
- adprh (ADP-ribosylarginine hydrolase)
- arf2a (ARF GTPase 2a)
- arf2b (ARF GTPase 2b)
- arf3a (ARF GTPase 3a)
- arf3b (ARF GTPase 3b)
- copz1 (coat protein complex I subunit zeta 1)
- copz2 (coat protein complex I subunit zeta 2)
- hikeshi (heat shock protein nuclear import factor hikeshi)
- LOC100330257 (ras-related protein Rab-39A)
- napaa (N-ethylmaleimide-sensitive factor attachment protein, alpha a)
- napab (N-ethylmaleimide-sensitive factor attachment protein, alpha b)
- napba (N-ethylmaleimide-sensitive factor attachment protein, beta a)
- napbb (N-ethylmaleimide-sensitive factor attachment protein, beta b)
- nup133 (nucleoporin 133)
- nup85 (nucleoporin 85)
- nup88 (nucleoporin 88)
- pick1 (protein interacting with prkca 1)
- pom121 (POM121 transmembrane nucleoporin)
- rab18a (RAB18A, member RAS oncogene family)
- rab18b (RAB18B, member RAS oncogene family)
- rab21 (RAB21, member RAS oncogene family)
- rab39bb (RAB39B, member RAS oncogene family b)
- rab5aa (RAB5A, member RAS oncogene family, a)
- rab5ab (RAB5A, member RAS oncogene family, b)
- rab5b (RAB5B, member RAS oncogene family)
- rab5c (RAB5C, member RAS oncogene family)
- rab6ba (RAB6B, member RAS oncogene family a)
- rab6bb (RAB6B, member RAS oncogene family b)
- ran (RAN, member RAS oncogene family)
- sar1ab (secretion associated, Ras related GTPase 1Ab)
- sec31a (SEC31 homolog A, COPII coat complex component)
- sec31b (SEC31 homolog B, COPII coat complex component)
- si:ch211-255i20
- snx17 (sorting nexin 17)
- stx10 (syntaxin 10)
- stx11a (syntaxin 11a)
- stx11b
- stx12 (syntaxin 12)
- stx12l (syntaxin 12, like)
- stx16 (syntaxin 16)
- stx17 (syntaxin 17)
- stx19 (syntaxin 19)
- tbc1d10aa (TBC1 domain family, member 10Aa)
- tbc1d10ab (TBC1 domain family, member 10Ab)
- tbc1d14 (TBC1 domain family, member 14)
- tbc1d15 (TBC1 domain family, member 15)
- tbc1d16 (TBC1 domain family, member 16)
- tbc1d17 (TBC1 domain family, member 17)
- tbc1d25 (TBC1 domain family, member 25)
- tbc1d2b (TBC1 domain family, member 2B)
- tmed9 (transmembrane p24 trafficking protein 9)
